# abnormal vitamin level

Organism: Mus musculus
Source: Mouse Genome Informatics, Mammalian Phenotype annotations of single-gene genotypes

any anomaly in the concentration of any of the organic substances found in food that are necessary in trace amounts for normal metabolic function

Genes whose perturbation gives this phenotype (4):
- Pdxp (pyridoxal (pyridoxine, vitamin B6) phosphatase): Pdxp<tm1.2Ango>/Pdxp<tm1.2Ango> PMID:30327125
- Slc52a3 (solute carrier protein family 52, member 3): Slc52a3<tm2a(KOMP)Wtsi>/Slc52a3<tm2a(KOMP)Wtsi> PMID:27272163
- Aldh7a1 (aldehyde dehydrogenase family 7, member A1): Aldh7a1<tm1d(EUCOMM)Hmgu>/Aldh7a1<tm1d(EUCOMM)Hmgu> PMID:32969477
- Rbp4 (retinol binding protein 4, plasma): Rbp4<tm1.1Mma>/Rbp4<tm1.1Mma> PMID:16586441

Further genes annotated to more specific terms (53):
Dgat1, Mthfs, Akr1a1, Rho, Cyp2r1, Dhrs3, Rgn, Abca1, Galnt3, Stra6, Rdh1, Sik3, Cblif, Ttpa, Gulo, Mthfd1, Folr1, Slc25a32, Slc34a2, Abcb4, Slc19a3, Rbp1, Cldn16, Pltp, Rbp2,
Gldc, Dhfr, Cyp27a1, Aldh1l2, Ttr, Adh7, Slc34a3, Cyp24a1, Abca4, Kl, Pitpna, Cd320, Phex, Cyp7a1, Slc23a1, Akr1b1, Slc34a1, Bco1, Snx10, Slc23a2, Vdr, Trpv5, Aldh1l1, Gc, Fgf23,
Tcirg1, Lrat, Rbp7

Identifier: MP:0005400
Parent terms: is a abnormal vitamin homeostasis
Child terms with annotated genes: abnormal fat-soluble vitamin level (37); abnormal thiamin level (1); abnormal vitamin B12 level (2); abnormal vitamin C level (7); abnormal folic acid level (8)
